Transcription factor: DDX21 (DExD-box helicase 21)
Species: Homo sapiens
Database: TransmiR v3, ChIP-seq

Level 1: binding at a predicted promoter (154):
hsa-let-7a-1, hsa-let-7d, hsa-let-7f-1, hsa-mir-10394, hsa-mir-10395, hsa-mir-10396a, hsa-mir-10396b, hsa-mir-10397, hsa-mir-10398, hsa-mir-10401, hsa-mir-106b, hsa-mir-10a, hsa-mir-1182, hsa-mir-1183, hsa-mir-1184-1, hsa-mir-12116, hsa-mir-12119, hsa-mir-12122, hsa-mir-12126, hsa-mir-1227, hsa-mir-1231, hsa-mir-1234, hsa-mir-1244-1, hsa-mir-1271, hsa-mir-128-1,
hsa-mir-1284, hsa-mir-1302-10, hsa-mir-1302-2, hsa-mir-1302-3, hsa-mir-1305, hsa-mir-146b, hsa-mir-1470, hsa-mir-191, hsa-mir-197, hsa-mir-204, hsa-mir-21, hsa-mir-2355, hsa-mir-23b, hsa-mir-24-1, hsa-mir-2467, hsa-mir-25, hsa-mir-2681, hsa-mir-27b, hsa-mir-2861, hsa-mir-31, hsa-mir-3124, hsa-mir-3139, hsa-mir-3147, hsa-mir-3182, hsa-mir-3184,
hsa-mir-3187, hsa-mir-3190, hsa-mir-3202-1, hsa-mir-339, hsa-mir-346, hsa-mir-3609, hsa-mir-3648-1, hsa-mir-3648-2, hsa-mir-3661, hsa-mir-3675, hsa-mir-3678, hsa-mir-3692, hsa-mir-3714, hsa-mir-3913-1, hsa-mir-3913-2, hsa-mir-3919, hsa-mir-3920, hsa-mir-3928, hsa-mir-3940, hsa-mir-3960, hsa-mir-424, hsa-mir-425, hsa-mir-4317, hsa-mir-4440, hsa-mir-4441,
hsa-mir-4488, hsa-mir-4508, hsa-mir-4520-2, hsa-mir-4636, hsa-mir-4638, hsa-mir-4642, hsa-mir-4660, hsa-mir-4665, hsa-mir-4667, hsa-mir-4671, hsa-mir-4678, hsa-mir-4690, hsa-mir-4705, hsa-mir-4706, hsa-mir-4728, hsa-mir-4751, hsa-mir-4754, hsa-mir-4757, hsa-mir-4795, hsa-mir-4801, hsa-mir-4999, hsa-mir-5003, hsa-mir-5004, hsa-mir-503, hsa-mir-5087,
hsa-mir-5188, hsa-mir-5191, hsa-mir-5194, hsa-mir-548al, hsa-mir-548aq, hsa-mir-548aw, hsa-mir-548f-3, hsa-mir-548u, hsa-mir-5579, hsa-mir-559, hsa-mir-564, hsa-mir-5684, hsa-mir-5688, hsa-mir-5692c-2, hsa-mir-5703, hsa-mir-572, hsa-mir-5787, hsa-mir-6073, hsa-mir-6081, hsa-mir-617, hsa-mir-618, hsa-mir-6505, hsa-mir-6515, hsa-mir-6529, hsa-mir-661,
hsa-mir-6716, hsa-mir-6724-1, hsa-mir-6724-2, hsa-mir-6724-3, hsa-mir-6724-4, hsa-mir-6726, hsa-mir-6755, hsa-mir-6763, hsa-mir-6767, hsa-mir-6773, hsa-mir-6787, hsa-mir-6789, hsa-mir-6796, hsa-mir-6810, hsa-mir-6814, hsa-mir-6842, hsa-mir-6846, hsa-mir-6859-2, hsa-mir-6867, hsa-mir-708, hsa-mir-7705, hsa-mir-7845, hsa-mir-8058, hsa-mir-8065, hsa-mir-8072,
hsa-mir-8076, hsa-mir-9-3, hsa-mir-93, hsa-mir-935

Level 2: binding at a promoter supported by high-throughput data (284):
hsa-mir-3160-1, hsa-mir-3156-2, hsa-mir-320a, hsa-mir-580, hsa-mir-6852, hsa-mir-5009, hsa-mir-3677, hsa-mir-5585, hsa-mir-4646, hsa-let-7i, hsa-mir-30c-1, hsa-mir-3199-2, hsa-mir-6854, hsa-mir-7108, hsa-mir-6776, hsa-mir-3157, hsa-mir-8055, hsa-mir-4258, hsa-mir-6506, hsa-mir-544b, hsa-mir-3150a, hsa-mir-4782, hsa-mir-7851, hsa-mir-548a-3, hsa-mir-6759,
hsa-mir-4748, hsa-mir-8075, hsa-mir-589, hsa-mir-6889, hsa-mir-940, hsa-mir-6070, hsa-mir-6859-3, hsa-mir-553, hsa-mir-1306, hsa-mir-663a, hsa-mir-4644, hsa-mir-4658, hsa-mir-6733, hsa-mir-7974, hsa-mir-6874, hsa-mir-1226, hsa-mir-5089, hsa-mir-3611, hsa-mir-4517, hsa-mir-6739, hsa-mir-6803, hsa-mir-6830, hsa-mir-3620, hsa-mir-6862-1, hsa-mir-1304,
hsa-mir-5006, hsa-mir-3162, hsa-mir-4753, hsa-mir-6783, hsa-mir-5706, hsa-mir-658, hsa-mir-3146, hsa-mir-3192, hsa-mir-7113, hsa-mir-6786, hsa-mir-562, hsa-mir-6847, hsa-mir-4467, hsa-mir-4677, hsa-mir-637, hsa-mir-22, hsa-mir-6816, hsa-mir-4681, hsa-mir-6851, hsa-mir-155, hsa-mir-324, hsa-mir-4498, hsa-mir-4745, hsa-mir-548e, hsa-mir-6853,
hsa-mir-6512, hsa-mir-3657, hsa-mir-296, hsa-mir-1180, hsa-mir-4771-2, hsa-mir-641, hsa-mir-6802, hsa-mir-4326, hsa-mir-659, hsa-mir-6516, hsa-mir-6798, hsa-mir-4765, hsa-mir-638, hsa-mir-3136, hsa-mir-6890, hsa-mir-4655, hsa-mir-6801, hsa-mir-6848, hsa-mir-3064, hsa-mir-3165, hsa-mir-6781, hsa-mir-4781, hsa-mir-3655, hsa-mir-4691, hsa-mir-6856,
hsa-mir-4779, hsa-mir-4659a, hsa-mir-4793, hsa-mir-423, hsa-mir-198, hsa-mir-6758, hsa-mir-623, hsa-mir-3662, hsa-mir-6750, hsa-mir-7109, hsa-mir-609, hsa-mir-5587, hsa-mir-627, hsa-mir-6741, hsa-mir-6840, hsa-mir-3656, hsa-mir-1539, hsa-mir-4453, hsa-mir-4749, hsa-mir-5094, hsa-mir-3691, hsa-mir-4482, hsa-mir-644a, hsa-mir-6804, hsa-mir-939,
hsa-mir-4511, hsa-mir-632, hsa-mir-1302-11, hsa-mir-484, hsa-mir-6800, hsa-mir-6873, hsa-mir-933, hsa-mir-1307, hsa-mir-5001, hsa-mir-5090, hsa-mir-6133, hsa-mir-1289-1, hsa-mir-3942, hsa-mir-6855, hsa-mir-4434, hsa-mir-922, hsa-mir-6751, hsa-mir-7150, hsa-mir-6752, hsa-mir-3130-2, hsa-mir-30b, hsa-mir-3941, hsa-mir-1322, hsa-mir-3181, hsa-mir-3173,
hsa-mir-3607, hsa-mir-6885, hsa-mir-6749, hsa-mir-937, hsa-mir-103a-1, hsa-mir-6790, hsa-mir-33b, hsa-mir-3652, hsa-mir-505, hsa-mir-3158-1, hsa-mir-6862-2, hsa-mir-4512, hsa-mir-3177, hsa-mir-2277, hsa-mir-95, hsa-mir-611, hsa-mir-6769a, hsa-mir-361, hsa-mir-6880, hsa-mir-1288, hsa-mir-8077, hsa-mir-320b-2, hsa-mir-548ar, hsa-mir-3654, hsa-mir-3115,
hsa-mir-6748, hsa-mir-3651, hsa-mir-628, hsa-mir-6793, hsa-mir-5697, hsa-mir-6777, hsa-mir-6501, hsa-mir-6877, hsa-mir-6844, hsa-mir-6831, hsa-mir-32, hsa-mir-593, hsa-mir-6878, hsa-mir-6850, hsa-mir-5187, hsa-mir-3176, hsa-mir-2116, hsa-mir-558, hsa-mir-3170, hsa-mir-6805, hsa-mir-3615, hsa-mir-5047, hsa-mir-6859-1, hsa-mir-6743, hsa-mir-6806,
hsa-mir-30d, hsa-mir-6797, hsa-mir-140, hsa-mir-636, hsa-mir-298, hsa-mir-103a-2, hsa-mir-6868, hsa-mir-4438, hsa-mir-4738, hsa-mir-4515, hsa-mir-4721, hsa-mir-2278, hsa-mir-1236, hsa-mir-630, hsa-mir-1914, hsa-mir-711, hsa-mir-30e, hsa-mir-6817, hsa-mir-3917, hsa-mir-6820, hsa-mir-6774, hsa-mir-6834, hsa-mir-6125, hsa-mir-6869, hsa-mir-1278,
hsa-mir-1255b-2, hsa-mir-3610, hsa-mir-6826, hsa-mir-579, hsa-mir-6735, hsa-mir-3153, hsa-mir-647, hsa-mir-3618, hsa-mir-4448, hsa-mir-4534, hsa-mir-943, hsa-mir-4786, hsa-mir-1537, hsa-mir-5584, hsa-mir-4743, hsa-mir-6785, hsa-mir-1909, hsa-mir-4744, hsa-mir-4727, hsa-mir-3682, hsa-mir-6849, hsa-mir-551b, hsa-mir-4295, hsa-mir-6812, hsa-mir-4657,
hsa-mir-1285-1, hsa-mir-6837, hsa-mir-548bb, hsa-mir-762, hsa-mir-597, hsa-mir-6884, hsa-mir-555, hsa-mir-186, hsa-mir-671, hsa-mir-3140, hsa-mir-5582, hsa-mir-6719, hsa-mir-2909, hsa-mir-7110, hsa-mir-1181, hsa-mir-5091, hsa-mir-548o-2, hsa-mir-6866, hsa-mir-3171, hsa-mir-1825, hsa-mir-3121, hsa-mir-4720, hsa-mir-4663, hsa-mir-4750, hsa-mir-196a-1,
hsa-let-7g, hsa-mir-5687, hsa-mir-4730, hsa-mir-6791, hsa-mir-6857, hsa-mir-761, hsa-mir-4723, hsa-mir-4263, hsa-mir-601
